# bile duct adenoma

Organism: Homo sapiens
Source: Rat Genome Database disease ontology annotations
Evidence codes: IAGP association of genotype and phenotype

A biliary tract benign neoplasm that results in a small firm white nodule with multiple bile ducts that are located in a fibrous stroma.

Genes annotated directly (1):
- BRAF (B-Raf proto-oncogene, serine/threonine kinase): IAGP PMID:25704541

Identifier: DOID:5381
Synonyms: Bile Duct Adenomas; cholangioadenoma; Cholangioma; Cholangiomas
Parent terms: is a adenoma; is a Bile Duct Neoplasms
